# Loeys-Dietz Syndrome

Organism: Homo sapiens
Source: DisGeNET, curated associations
Class: Disease or Syndrome

Associated genes (7):
- TGFBR1 (transforming growth factor beta receptor 1): score 1.00; CLINGEN, CTD, GENOMICS_ENGLAND, ORPHANET; 10 papers
- TGFBR2 (transforming growth factor beta receptor 2): score 1.00; CTD, GENOMICS_ENGLAND, ORPHANET; 10 papers
- TGFB2 (transforming growth factor beta 2): score 0.89; CTD, GENOMICS_ENGLAND; 2 papers
- SMAD3 (SMAD family member 3): score 0.68; CTD, GENOMICS_ENGLAND; 2 papers
- TGFB3 (transforming growth factor beta 3): score 0.53; CTD, GENOMICS_ENGLAND; 1 papers
- COL3A1 (collagen type III alpha 1 chain): score 0.41; GENOMICS_ENGLAND; 2 papers
- SMAD2 (SMAD family member 2): score 0.33; GENOMICS_ENGLAND; 1 papers

UMLS: C2697932
